Organism: Homo sapiens
Source: Harmonizome dataset PFOCR Pathway Figure Associations 2024
Set type: pathway
Association: protein-pathway associations extracted from figures in published literature
Measurement: association by literature curation

Genes (10):
DEPTOR EGF EGFR IRS1 MAP4K3 MTOR PDK1 RALA RHEB TSC2

Set: PMC2863215__F2
Regulation of mTORC signaling networks (Pathway Figure Optical Character Recognition, )
Study: PMC2863215
Link: https://pfocr.wikipathways.org/figures/PMC2863215__F2.html
